Organism: Homo sapiens
Source: Enrichr library Rummagene transcription factors
Set type: gene sets mined from supplementary tables of open-access papers
Resource: https://rummagene.com/

Genes (174):
ABO, AIF1, ALOX5AP, ANXA1, APOL1, APOL2, APOL3, APOL4, AQP3, ARID5B, ARL4A, BBC3, BCL2, C1D, CALHM6, CAPG, CAPN2, CCL18, CCL3, CCL3L1, CCL3L3, CCL5, CCR6, CD82, CD84,
CDKN1A, CDO1, CEACAM21, CENPK, CES1, CES1P1, CFAP20, CFH, CISH, CLDND1, CLEC7A, COTL1, CRIP1, CRIP2, CST7, CTSW, CXCL1, CXCL2, CXCL3, CXCR3, CYB561, DDIT4, DDX3X, DDX5, DUSP1,
DYNLT1, EFHD2, EIF1AX, EIF1AY, EIF5A, EIF5AL1, ETS1, EXOSC6, FAM107B, FCGR3A, FCGR3B, FKBP11, FLNA, FOS, FOXP1, FXYD1, FXYD5, FXYD7, GATA3, GLIPR1, GPR183, GZMK, H1-10, HAX1, HLA-DRB1,
HLA-DRB3, HLA-DRB4, HLA-DRB5, HOPX, ID2, IER2, IFITM1, IFITM2, IFITM3, IL10RA, IL1B, IL7R, INPP4B, ISCA2, ITGA4, JAML, KLF2, KLF4, KLRD1, KRT1, LMNA, LSR, LY6E, LYAR, LYZ,
METTL15, METTL15P1, MIF, MS4A6A, MS4A6E, MT-CO2, MT1X, MT2A, MYOM2, MZT2A, MZT2B, NAPRT, NCF4, NCOR2, NEFL, NELL2, NFKBIA, NPC2, NR4A1, PHLDA1, PHLDA2, PIK3R1, PLAC8, PLP2, POLR2J,
POLR2J2, POLR2J3, PPP1R15A, PRF1, PSMB10, PSMB9, PSME1, PSME2, PTGDS, PTGER2, PTP4A2, RBMS1, RCSD1, RPN2, S100A8, S100A9, SAMSN1, SATB1, SEC61B, SELL, SFMBT1, SIRAL2, SLC2A14, SLC2A3, SMDT1,
SORL1, SOX4, SRSF9, ST6GALNAC6, STAT1, STOM, TAGLN2, TECR, TIMP1, TNF, TNFRSF4, TNFSF13B, TOB1, TPD52, TRADD, TYMP, UBALD2, UCP2, URI1, USP10, USP36, UTS2, YPEL3, ZBTB16

Gene set: PMC8027210-41423 2020 615 MOESM4 ESM.xlsx-CT4- CCR6 RORC-gene RORC
Study: PMC8027210
